# chondroitin 2-sulfotransferase activity

Organism: Rattus norvegicus
Source: Gene Ontology annotations
Aspect: molecular function
Evidence codes: ISO sequence orthology

Catalysis of the reaction: 3'-phosphoadenosine 5'-phosphosulfate + chondroitin = adenosine 3',5'-bisphosphate + chondroitin 2'-O-sulfate. Results in sulfation of glucuronic acid and iduronic acid residues.

Genes annotated directly (1):
- Ust (uronyl-2-sulfotransferase): enables, ISO

Identifier: GO:0034482
Synonyms: chondroitin 2-O-sulfotransferase activity; chondroitin 2-O-sulphotransferase activity
Parent terms: is a chondroitin sulfotransferase activity
